TTC3 (Homo sapiens): relations recorded in curated interaction databases

TTC3 interacts with AKAP17A (IntAct) [PMID 35914814]; AKT1 (IntAct/BioGRID) [PMID 20059950]; AKT2 (IntAct/BioGRID) [PMID 20059950]; AKT3 (IntAct/BioGRID) [PMID 20059950]; ANAPC2 (BioGRID) [PMID 34079125]; APEX1 (BioGRID) [PMID 28986522]; APP (IntAct) [PMID 31413325, 35914814]; ARID1A (IntAct) [PMID 35914814]; ATF7IP (IntAct/HPRD) [PMID 15231748]; ATP2A2 (IntAct) [PMID 35914814]; ATP6V0A1 (IntAct) [PMID 35914814]; BIRC3 (BioGRID) [PMID 30948266]; BLOC1S2 (IntAct) [PMID 35914814]; CADPS (IntAct) [PMID 35914814]; CADPS2 (IntAct) [PMID 35914814]; CCNF (BioGRID) [PMID 33729478]; CEP290 (IntAct) [PMID 35914814]; CEP43 (IntAct/BioGRID) [PMID 26496610]; CHUK (IntAct) [PMID 35914814]; CKAP2 (IntAct) [PMID 35914814]; CKAP5 (IntAct) [PMID 35914814]; CLSTN1 (BioGRID) [PMID 33961781]; COG4 (IntAct) [PMID 35914814]; COPS5 (IntAct) [PMID 35914814]; CSNK2A2 (IntAct/BioGRID) [PMID 26496610].
TTC3 interacts with CUL3 (BioGRID) [PMID 35563538]; DAAM2 (IntAct) [PMID 35914814]; DISC1 (IntAct) [PMID 31413325]; DLEU7 (IntAct) [PMID 35914814]; DNAJC7 (BioGRID) [PMID 33957083]; DSN1 (IntAct/BioGRID) [PMID 26496610]; DSP (IntAct) [PMID 35914814]; DST (IntAct) [PMID 35914814]; DUSP16 (BioGRID) [PMID 33961781]; DYNC2LI1 (IntAct/BioGRID) [PMID 28514442, 33961781]; DYNLL2 (BioGRID) [PMID 33961781]; EIF2B5 (BioGRID) [PMID 33961781]; EIF4G2 (IntAct) [PMID 35914814]; ESR2 (BioGRID) [PMID 29509190]; ETS1 (IntAct) [PMID 20195357]; ETS2 (IntAct) [PMID 35914814]; EXOC1 (IntAct) [PMID 31413325]; EXOC4 (IntAct) [PMID 35914814]; FBXO7 (IntAct) [PMID 35914814]; FMNL2 (IntAct) [PMID 35914814]; FUT8 (IntAct) [PMID 35914814]; HARS1 (IntAct) [PMID 35914814]; HAX1 (BioGRID) [PMID 32877691]; HERC2 (IntAct) [PMID 35914814]; HNRNPCL2 (BioGRID) [PMID 33961781].
TTC3 interacts with HNRNPL (BioGRID) [PMID 28611215]; HSD17B7P2 (BioGRID) [PMID 33961781]; HSPA4 (BioGRID) [PMID 29290964]; HSPB1 (IntAct/BioGRID) [PMID 25277244]; IFIT5 (IntAct) [PMID 35914814]; JADE2 (IntAct) [PMID 35914814]; JAK1 (IntAct) [PMID 35914814]; KANSL2 (IntAct) [PMID 35914814]; KIF18A (IntAct/BioGRID) [PMID 26496610]; KRBOX4 (IntAct/BioGRID) [PMID 26496610]; KRT8 (BioGRID) [PMID 34079125]; LCOR (IntAct) [PMID 35914814]; LRPAP1 (IntAct) [PMID 35914814]; LURAP1 (BioGRID) [PMID 33961781]; MDH1 (IntAct) [PMID 35914814]; MORF4L1 (IntAct) [PMID 35914814]; NPHP1 (BioGRID) [PMID 33961781]; NR1D2 (IntAct) [PMID 35914814]; NR1H2 (IntAct) [PMID 35914814]; NR3C1 (IntAct) [PMID 20195357]; NUFIP1 (IntAct) [PMID 35914814]; PARD6A (IntAct/BioGRID) [PMID 26496610]; PAX6 (IntAct) [PMID 35914814]; PBX2 (IntAct) [PMID 35914814]; PCM1 (BioGRID) [PMID 34079125].
TTC3 interacts with PKNOX1 (IntAct) [PMID 35914814]; POLG (BioGRID) [PMID 29290964]; PPFIBP1 (IntAct) [PMID 35914814]; PRKDC (IntAct) [PMID 35914814]; PSMD7 (IntAct) [PMID 35914814]; PSME1 (IntAct) [PMID 35914814]; RAB5C (IntAct/BioGRID) [PMID 26496610]; RAI14 (IntAct) [PMID 35914814]; RET (BioGRID) [PMID 34079125]; RNF214 (BioGRID) [PMID 29395067, 33961781]; SH3BP5 (IntAct) [PMID 35914814]; SHROOM2 (IntAct) [PMID 35914814]; SMARCA4 (IntAct) [PMID 35914814]; SMC6 (IntAct/BioGRID) [PMID 26496610]; SMURF2 (IntAct/BioGRID) [PMID 30696809]; SOX2 (BioGRID) [PMID 34732716]; SPANXN2 (BioGRID) [PMID 33961781]; SPARCL1 (IntAct) [PMID 35914814]; SPTAN1 (IntAct) [PMID 35914814]; SPTBN1 (IntAct) [PMID 35914814]; SRPK3 (BioGRID) [PMID 33961781]; STAU1 (BioGRID) [PMID 36232890]; STXBP1 (IntAct) [PMID 35914814]; TAF1 (IntAct) [PMID 35914814]; TESC (IntAct) [PMID 31413325].
TTC3 interacts with THOP1 (IntAct) [PMID 35914814]; TJP1 (IntAct) [PMID 35914814]; TNFRSF1B (BioGRID) [PMID 33961781]; TOP3B (BioGRID) [PMID 35748872]; TRAF6 (IntAct) [PMID 35914814]; TRIM50 (BioGRID) [PMID 28431233]; TTN (IntAct/BioGRID) [PMID 23414517]; UBC (BioGRID) [PMID 19285159]; UBE2D2 (BioGRID) [PMID 20059950, 29643511]; UBE2E3 (BioGRID) [PMID 30696809]; UBE3A (IntAct/BioGRID) [PMID 21900206]; UBR4 (IntAct) [PMID 35914814]; USP28 (IntAct) [PMID 35914814]; VHL (BioGRID) [PMID 35205757]; VIRMA (BioGRID) [PMID 29507755]; WAC (IntAct) [PMID 35914814]; WAPL (IntAct/BioGRID) [PMID 26496610]; WHAMM (IntAct) [PMID 35914814]; XRN2 (IntAct) [PMID 35914814]; YWHAE (IntAct) [PMID 35914814]; ZC3H7A (BioGRID) [PMID 29395067]; ZCCHC10 (BioGRID) [PMID 33961781].